Organism: Homo sapiens
Source: Harmonizome dataset GEO Signatures of Differentially Expressed Genes for Diseases
Set type: disease perturbation
Association: gene-disease associations by differential expression of gene following disease perturbation
Measurement: gene expression by microarray

Increased expression (300):
RPL10, SPG21, LSG1, IARS2, SLC1A4, SPON1, APTX, NIF3L1, PKLR, ZBTB17, ALDH1B1, FBXO40, KLRG1, TYW1, PTPRR, CRNKL1, NCBP2, DDX39A, NCOA4, CXXC1, RFX1, NUMA1, TMEM9B, SMARCC1, BCORL1,
AVPR1B, WDR55, SF3B3, SLC52A2, PSMF1, FBXO2, INPPL1, ATP2A3, MYH14, SACS, WDTC1, TWF2, ECPAS, RPIA, S100PBP, FAM50A, TBC1D22A, COX15, DDX10, MARVELD2, TRMU, POLR1C, IQCB1, JAG2, HMGCS1,
TAF7, RNF4, MGAT2, NPLOC4, PANK2, ADAM22, ALDH6A1, NOL9, IER3IP1, HEXA, MAGED1, MYL6, FOS, RAF1, ARHGAP1, LARS2, SCO2, BOLA1, DNAJC4, RPL6, RPL22, SLC17A9, PLEKHO2, STAMBP, ACADVL,
COL4A3, RPS6, DMAC2L, DCXR, DGLUCY, PTGES2, AGAP4, SFTPC, APPBP2, TNKS2, DNTT, IPO9, ACP2, CIB1, LMF2, TMEM60, EFL1, FANCG, RECQL5, DDX54, MMS19, MORC2, ERLIN2, PATZ1, WDR46,
ARR3, RANBP2, MED13, UBAP2L, GSDMD, VPS35, DIDO1, MRPL28, DHX16, CHCHD3, GABARAPL1, TJAP1, AKR1C1, FBXO34, TAF9, SPAM1, MMP9, IL23R, ZNRD2, ZRSR2, NOL3, NDUFS1, MAGOH, PDHA1, PALM2AKAP2,
CACYBP, GFOD1, TAGLN3, SIRT3, ACIN1, ARL2, P4HTM, RPS8, SLC3A1, FGFR1, LRP8, PRPSAP1, CEBPA-DT, COG2, RAD17, YIF1A, ITPR1, GVINP1, CNP, ING3, CREBL2, VTI1B, HDHD5, DAPP1, TBK1,
ZNF274, HADHAP1, CSTB, IGHMBP2, SH3TC1, RASSF3, SYNJ2BP, FXYD3, MIIP, NACA, WIPI2, SCYL3, NTAN1, SERINC2, LTBP1, EIF4H, NRIP3, PLEKHA4, UBE2D2, SARS2, TEX10, PHACTR1, IKBKG, ARTN, RACK1,
MKNK1, PKIG, CAP1, CD151, TMEM97, NCK2, BCL2L1, TULP4, USP16, AMPD2, PSKH1, ZNF606, CSN2, CLCN4, CCNB1IP1, EHD4, RABIF, TASOR, ZMIZ2, PIGP, MCM3AP, MRPS27, ARRDC1, ETHE1, TUBGCP2,
PIK3CD, PTEN, PHKB, NME1, ASTN2, ORAI2, RPL3, INSIG2, ZNF688, SCRN1, TAFAZZIN, BRD7P3, CHMP7, ST7, PEPD, ZBTB5, PPP1R1A, ACAA1, SCAMP3, FOXJ3, PDXK, CDK7, XKR8, DNAI4, PRUNE1,
MCCC1, FLJ22184, SPANXC, HSD17B8, LCMT1, CCR5, ARAP1, POLR1D, SPN, FBXO41, CCDC22, SLC7A9, RHBDF2, KDELR2, DUS1L, ATP9A, RPL30, UBE3C, PCDH7, CSTF2T, TCTN2, MYG1, MUS81, FBXL18, ABI2,
PDCD6, TRAF3, FUBP1, ALKBH1, DAG1, C1orf174, IFT122, DRD2, ETV3, DDX27, STOML1, NOP16, GOLGA8A, RALY, ENTPD6, SHFL, TMEM214, NFS1, SNU13, BRCC3, GPX1, CHERP, TRPM3, PTDSS1, PDCD11,
USP36, BAZ2A, GOLGB1, DST, AUH, RPL10A, CEBPG, EEF1D, CHUK, MKRN1, ACP1, EPS8L3, ATP6V0E1, LDLR, SF3A3, NOTCH1, BIRC7, LY6G6C, TECR, PPP2R5C, HARS1, CD59, MEN1, MFAP3, CDR2L

Decreased expression (300):
TGOLN2, DNAJA3, OAZ1, POMP, MLEC, TROAP, SDC4, NUP133, ZNF263, R3HCC1, SF3A1, RUNX3, ADD1, GPKOW, KTN1, BANF1, GPHRB, AZIN1, ANKRD49, BMAL2, WASHC2C, CYB561D2, MT1F, USP14, SKP1,
PSME3, POP1, CCNA2, GCLM, PYCR1, RAD9A, SKIC2, MORF4L1, DDA1, CPA2, MAST3, FXN, RAP1GAP, NFKBIA, RNASEH1, LYRM1, POLR2J2, SRPK1, USP5, WWP2, ZNF692, PHLDA3, VIPR1, PTBP1, FNTA,
CBX5, CHPT1, WDR18, TAOK3, SLC71A2, QPRT, STUB1, RHOG, CPSF7, CELSR2, CYC1, UMPS, PRKD2, PCMT1, MAN2C1, CCDC90B, PARP2, PRR13, TMEM14A, TOMM70, TLE5, GNPTAB, CTBP2, TOR1A, VAPA,
ANP32E, ZFAND5, SOS1, NBAS, GINS1, TOPBP1, ZNF587, JPT2, THAP4, CDC25C, TUBA3D, OSBPL2, NAA60, PEX5, CYTH4, KHDRBS1, KAT7, LIPT1, NSUN5, MLX, AP3S1, METAP1, SLC39A11, H2AZ1, SP3,
PMM1, CCNH, SLC25A17, GPN2, MRPL39, GLB1, CD40, TEX264, YES1, LRRC59, TRA2B, CDC42EP3, POP4, SLC22A6, DYNLT3, HIF1AN, SLC66A2, GNB1, PLAC1, GCA, CASP3, HNRNPH3, ARF6, TBCB, UBE2A,
MRPL2, SNTN, UCHL3, NECTIN2, AP2S1, PUF60, EFEMP2, CST3, ANXA7, YY1AP1, RPS6KB2, LOC220077, KIF18B, MT1G, RTP4, B9D1, LOC100129361, KRT37, TFF1, DONSON, MEPE, IL21R, DESI1, FEM1B, ILK,
CAMK4, UBE2V2, LRCH4, PAFAH2, TUG1, C12orf43, TESK1, SNF8, DCAF7, MCRS1, IFFO1, POLR2C, ELOA, CDK5RAP2, HTRA1, ICAM1, KCMF1, NASP, SMC2, ABCB6, ITSN2, POP5, FAF2, DROSHA, FANCI,
SGCE, PFDN1, NUDT21, GZMK, CENPN, TXNDC9, BDH2, MLF1, ADRM1, TPP2, ZNF93, RBM12B, ERCC1, NCKAP1L, GSK3A, SLC19A4P, XRCC1, AASDHPPT, MIS18A, WNT4, SEMA4C, RXFP3, PRR14, IPO13, PHLPP2,
NUCLEOLIN, ZNF629, CSNK1A1, RNF216, DIO2, TNPO1, SUZ12, OGFOD2, CPSF4, NUP58, CALM1, HLA-DOA, DRC5, SYT11, PPA1, SUCLA2, PTTG1, MAPK12, ORC3, RERE, RAB8B, TRIM14, CCT8, GALNT1, GNAI3,
RAC1, POLD2, TBL3, MIOS, ETF1, NQO1, TINF2, GPBP1L1, ACTR1A, HMGB3, TNIP2, FOLR2, NOL7, HK1, DUSP10, GPATCH8, CCNI, MIA3, IL10RA, GLRX5, MTMR14, ABHD14A, LIN7C, SCAP, TBC1D5,
TSHB, ADARB1, TTC27, RCC1, PSRC1, LRRC40, SUN2, PRMT2IP, KCNQ3, EIF2S1, LZTR1, SKP2, PMP2, LRRK1, TCN2, WDR12, DTYMK, STRADA, ATAD5, QRSL1, GPR68, SMG8, RAB11B, DHX30, CENPB,
MYO7A, RPP38, MSRB1, CDCA3, DNPEP, IRF5, PTGES3, HIF1A, NOSIP, HMGN2, GH1, CD2BP2, DAZAP2, IQCC, USP48, MYCBP2, RWDD2B, POP7, TXNL4A, EMP3, SPEN, GANAB, EIF1, PIK3R1, GET1

Gene set: Familial combined hyperlipidaemia_lymphoblast_GSE1010
Study: GSE1010
Link: http://www.ncbi.nlm.nih.gov/geo/query/acc.cgi?acc=GSE1010
